Disease: Language Delay
Species: Homo sapiens
Database: DisGeNET, curated associations
UMLS: C0023012
Class: Finding

Associated genes (11):
- DPYD (dihydropyrimidine dehydrogenase): score 0.30; CTD; 1 papers
- ERF (ETS2 repressor factor): score 0.30; CTD; 1 papers
- GRIN2A (glutamate ionotropic receptor NMDA type subunit 2A): score 0.30; CTD; 1 papers
- KCNA2 (potassium voltage-gated channel subfamily A member 2): score 0.30; CTD; 1 papers
- PTEN (phosphatase and tensin homolog): score 0.30; CTD; 1 papers
- NRXN1 (neurexin 1): score 0.30; CTD; 1 papers
- SETBP1 (SET binding protein 1): score 0.30; CTD; 1 papers
- CNTNAP2 (contactin associated protein 2): score 0.30; CTD; 3 papers
- BCL11A (BCL11 transcription factor A): score 0.30; CTD; 1 papers
- SHANK3 (SH3 and multiple ankyrin repeat domains 3): score 0.30; CTD; 2 papers
- FOXP2 (forkhead box P2): score 0.30; CTD; 1 papers
